# NALORPHINE

Organism: Homo sapiens
Source: Probes & Drugs

Targets (4):
- OPRK1 (opioid receptor kappa 1): agonist, partial agonist; biochemical pActivity 8.5; cellular pActivity 9.42
- SIGMAR1 (sigma receptor chaperone 1): biochemical pActivity 5.94
- OPRM1 (opioid receptor mu 1): biochemical pActivity 7.55
- OPRD1 (opioid receptor delta 1): biochemical pActivity 7.55
